Achromatopsia
Homo sapiens, Enrichr library GeDiPNet 2023

Set type: genes associated with a disease
Resource: http://gedipnet.bicnirrh.res.in/

Genes (12):
ATF6 CABP4 CNGA3 CNGB3 CNNM4 COL11A1 GNAT2 HBB NBAS PDE6C PDE6H RPGR
